# Golgi trans cisterna

Organism: Caenorhabditis elegans
Source: Gene Ontology annotations
Aspect: cellular component
Evidence codes: IBA biological aspect of ancestor; IDA direct assay

The Golgi cisterna farthest from the endoplasmic reticulum; the final processing compartment through which proteins pass before exiting the Golgi apparatus; the compartment in which N-linked protein glycosylation is completed.

Genes annotated directly (7):
- hid-1 (Protein HID1): is active in, IBA | located in, IDA PMID:21250940
- lin-10 (Protein lin-10): located in, IDA PMID:10359617
- rab-6.2 (Ras-related protein rab-6.2): located in, IDA PMID:24698274
- rund-1 (RUN domain-containing protein): located in, IDA PMID:24698274
- syx-6 (Putative syntaxin 6): located in, IDA PMID:24698274
- tbc-8 (Rab GTPase-activating protein tbc-8): located in, IDA PMID:22654674
- vps-52 (Vacuolar protein sorting-associated protein 52 homolog): located in, IDA PMID:21613545

Further genes annotated to more specific terms (2):
rei-1, rab-11.1

Identifier: GO:0000138
Parent terms: is a Golgi cisterna
Child terms with annotated genes: Golgi trans cisterna membrane (2)
